WDR33
Homo sapiens, Harmonizome dataset NURSA Protein-Protein Interactions

WD repeat domain 33. This gene encodes a member of the WD repeat protein family. WD repeats are minimally conserved regions of approximately 40 amino acids typically bracketed by gly-his and trp-asp (GH-WD), which may facilitate formation of heterotrimeric or multiprotein complexes. Members of this family are involved in a variety of cellular processes, including cell cycle progression, signal transduction, apoptosis, and gene regulation. This gene is highly expressed in testis and the protein is localized to the nucleus. This gene may play important roles in the mechanisms of cytodifferentiation and/or DNA recombination. Multiple alternatively spliced transcript variants encoding distinct isoforms have been found for this gene. [provided by RefSeq, Jul 2008] (NCBI Entrez Gene Database, 55339)

Link: http://www.ncbi.nlm.nih.gov/gene/55339
Set type: interacting protein
Association: protein-protein associations by co-occurrence of proteins in complexes recovered using IP-MS
Measurement: protein complex by immuno-precipitation followed by mass spectrometry

Genes (5):
CPSF2 CPSF1 CPSF3 CPSF4 CSTF2T
